Bcl-2 family protein complex
Drosophila melanogaster, Gene Ontology annotations

A protein complex that consists of members of the Bcl-2 family of anti- and proapoptotic regulators. Bcl-2 proteins respond to cues from various forms of intracellular stress, such as DNA damage or cytokine deprivation, and interact with opposing family members to determine whether or not the caspase proteolytic cascade should be unleashed.

Identifier: GO:0097136
Parent terms: is a protein-containing complex
Aspect: cellular component
Evidence codes: IPI physical interaction

Genes annotated directly (3):
- Buffy (buffy): part of, IPI with Debcl, synr PMID:36727601
- Debcl (Death executioner Bcl-2): part of, IPI with synr, Buffy PMID:36727601
- synr (sayonara): part of, IPI with Debcl, Buffy PMID:36727601
